Organism: Arabidopsis thaliana
Source: Gene Ontology annotations
Aspect: cellular component
Evidence codes: IBA biological aspect of ancestor; IEA electronic annotation

Genes annotated directly: part of, IEA; IBA (4):
LST8-1, LST8-2, RAPTOR1, RAPTOR2

GO term: TORC1 complex
A protein complex that contains at least TOR (target of rapamycin) and Raptor (regulatory-associated protein of TOR), or orthologs of, in complex with other signaling components. Mediates the phosphorylation and activation of S6K. In Saccharomyces, the complex contains Kog1p, Lst8p, Tco89p, and either Tor1p or Tor2p.
Identifier: GO:0031931
Synonyms: nutrient sensitive complex; rapamycin and nutrient-sensitive TOR complex; TOR complex 1; TORC 1 complex; TORC1
Parent terms: is a TOR complex
